bone morphogenesis
Danio rerio, Gene Ontology annotations

The process in which bones are generated and organized.

Identifier: GO:0060349
Parent terms: is a animal organ morphogenesis; part of skeletal system morphogenesis; part of bone development
Child terms with annotated genes: endochondral bone morphogenesis (12); membrane bone morphogenesis (1); craniofacial suture morphogenesis (4)
Aspect: biological process
Evidence codes: IEA electronic annotation; IGI genetic interaction; IMP mutant phenotype

Genes annotated directly (18):
- atp2b1a (ATPase plasma membrane Ca2+ transporting 1a): acts upstream of or within, IMP PMID:23353107
- bmp7b (bone morphogenetic protein 7b): acts upstream of or within, IMP PMID:35372349
- cyp26b1 (cytochrome P450 family 26 subfamily B member 1): acts upstream of or within, IMP PMID:22019272
- efemp1 (EGF-like fibulin extracellular matrix protein 1): acts upstream of or within, IMP PMID:38200805
- gja1b (gap junction protein alpha 1b): acts upstream of or within, IMP PMID:24173565; IMP PMID:27129238
- kat2a (lysine acetyltransferase 2A): acts upstream of or within, IMP PMID:30424580 | involved in, IEA
- kat2b (lysine acetyltransferase 2B): acts upstream of or within, IMP PMID:30424580 | involved in, IEA
- kif5ba (kinesin family member 5B, a): acts upstream of or within, IGI with kif5ba PMID:28715414; IGI with kif5bb PMID:28715414
- kif5bb (kinesin family member 5B, b): acts upstream of or within, IGI with kif5ba PMID:28715414; IGI with kif5bb PMID:28715414
- ltbp1 (latent transforming growth factor beta binding protein 1): acts upstream of or within, IMP PMID:33991472
- mef2ca (myocyte enhancer factor 2ca): acts upstream of or within, IMP PMID:12588850; IMP PMID:24269905
- nkx3-2 (NK3 homeobox 2): acts upstream of or within, IMP PMID:34411150
- piezo1 (piezo type mechanosensitive ion channel component 1 (Er blood group)): acts upstream of or within, IMP PMID:38259612
- sh3pxd2b (SH3 and PX domains 2B): acts upstream of or within, IMP PMID:33234702
- sp7 (Sp7 transcription factor): acts upstream of or within, IMP PMID:34465741
- tspeara (thrombospondin-type laminin G domain and EAR repeats a): acts upstream of or within, IGI with ZFIN:ZDB-GENO-240617-2 PMID:37009414
- tspearb (thrombospondin-type laminin G domain and EAR repeats b): acts upstream of or within, IGI with ZFIN:ZDB-GENO-240617-2 PMID:37009414
- wnt16 (wingless-type MMTV integration site family, member 16): acts upstream of or within, IMP PMID:34206401

Further genes annotated to more specific terms (15):
- foxd3 (forkhead box D3)
- notch2 (notch receptor 2)
- edar (ectodysplasin A receptor)
- phospho1 (phosphoethanolamine/phosphocholine phosphatase 1)
- specc1lb (sperm antigen with calponin homology and coiled-coil domains 1-like b)
- wnt5b (wingless-type MMTV integration site family, member 5b)
- foxe1 (forkhead box E1)
- rap1b (RAP1B, member of RAS oncogene family)
- gnas (GNAS complex locus)
- jag1b (jagged canonical Notch ligand 1b)
- ostn (osteocrin)
- wls (Wnt ligand secretion mediator)
- kmt2d (lysine methyltransferase 2D)
- tsku (tsukushi small leucine rich proteoglycan homolog (Xenopus laevis))
- chrna1 (cholinergic receptor nicotinic alpha 1 subunit)
